Organism: Homo sapiens
Source: Harmonizome dataset COMPARTMENTS Curated Protein Localization Evidence Scores
Set type: cellular component
Association: protein-cellular component associations by integrating evidence from manual literature curation
Measurement: association by literature curation

Genes (5):
PIK3CA, PIK3CG, PIK3R6, PIK3R5, PIK3R1

Gene list: phosphatidylinositol 3-kinase complex, class i
A phosphatidylinositol 3-kinase complex that contains a catalytic and a regulatory subunit of a phosphatidylinositol 3-kinase (PI3K) enzyme, plus one or more adaptor proteins. Class I PI3Ks phosphorylate phosphatidylinositol [PI], phosphatidylinositol-4-phosphate [PI(4)P] and phosphatidylinositol-4,5-bisphosphate [PI(4,5)P2], and are divided into subclasses A and B according to the type of adaptor subunit with which they associate. The class I PI3K subfamily of genes comprises members in vertebrates, worm and fly, but none in yeast. (Gene Ontology, GO_0097651)
